Organism: Pseudomonas aeruginosa PAO1
Source: Gene Ontology annotations
Aspect: molecular function
Evidence codes: IBA biological aspect of ancestor

Genes annotated directly (3):
- bphP (phytochrome BphP): enables, IBA
- PA1396 (two-component sensor): enables, IBA
- ptsN (nitrogen regulatory IIA protein): enables, IBA

GO term: protein kinase activator activity
Binds to and increases the activity of a protein kinase, an enzyme which phosphorylates a protein.
Identifier: GO:0030295
Parent terms: is a kinase activator activity; is a protein kinase regulator activity
